# MP_ABSENT_LIVER

Organism: Mus musculus
Source: MSigDB 2026.2.Mm, Mammalian Phenotype Ontology

absence of the bile-secreting exocrine gland, which is important for detoxification; for fat, carbohydrate, and protein metabolism; and for glycogen storage

Members (6):
- Cav3 (caveolin 3)
- Myo10 (myosin X)
- Npm1 (nucleophosmin 1)
- Icmt (isoprenylcysteine carboxyl methyltransferase)
- Thap1 (THAP domain containing, apoptosis associated protein 1)
- Hhex (hematopoietically expressed homeobox)

Exact source: MP:0011877
